# positive thymic T cell selection (GO:0045059)

Organism: Mus musculus
Source: miEAA, GO Annotations indirect mature

microRNAs (26):
mmu-miR-210-3p, mmu-miR-1a-3p, mmu-miR-126a-5p, mmu-miR-669a-3-3p, mmu-miR-410-3p, mmu-miR-466i-5p, mmu-miR-344d-3p, mmu-miR-542-3p, mmu-miR-344e-3p, mmu-miR-3100-3p, mmu-miR-362-3p, mmu-miR-466d-5p, mmu-miR-17-5p, mmu-miR-342-3p, mmu-miR-466k, mmu-miR-133a-3p, mmu-miR-124-3p, mmu-miR-125b-1-3p, mmu-miR-150-5p, mmu-miR-377-3p, mmu-miR-466l-5p, mmu-miR-669o-3p, mmu-miR-1912-3p, mmu-miR-425-5p, mmu-miR-329-3p,
mmu-miR-669a-3p
